regulation of vascular endothelial growth factor signaling pathway
Rattus norvegicus, Gene Ontology annotations

Any process that modulates the frequency, rate or extent of vascular endothelial growth factor signaling pathway.

Identifier: GO:1900746
Synonyms: regulation of vascular endothelial growth factor signalling pathway; regulation of VEGF signaling; regulation of VEGF-activated signaling pathway
Parent terms: is a regulation of signal transduction; is a regulation of cellular response to vascular endothelial growth factor stimulus
Regulates: regulates vascular endothelial growth factor signaling pathway
Child terms with annotated genes: negative regulation of vascular endothelial growth factor signaling pathway (19); positive regulation of vascular endothelial growth factor signaling pathway (14)
Aspect: biological process
Evidence codes: IBA biological aspect of ancestor; IEA electronic annotation; ISO sequence orthology; ISS sequence or structural similarity

Genes annotated directly (4):
- Cd63 (Cd63 molecule): involved in, ISS; IBA; IEA; ISO
- Dll1 (delta like canonical Notch ligand 1): involved in, ISS; ISO
- Ptp4a3 (protein tyrosine phosphatase 4A3): acts upstream of or within, ISO
- Tcf4 (transcription factor 4): acts upstream of or within, ISO

Further genes annotated to more specific terms (33):
- Adamts3 (ADAM metallopeptidase with thrombospondin type 1, motif 3)
- Adgra2 (adhesion G protein-coupled receptor A2)
- Adgrg1 (adhesion G protein-coupled receptor G1)
- Angpt1 (angiopoietin 1)
- Cadm4 (cell adhesion molecule 4)
- Ccbe1 (collagen and calcium binding EGF domains 1)
- Dab2ip (DAB2 interacting protein)
- Dcn (decorin)
- Emilin1 (elastin microfibril interfacer 1)
- Grem1 (gremlin 1, DAN family BMP antagonist)
- Hrg (histidine-rich glycoprotein)
- Hrgl1 (histidine-rich glycoprotein like 1)
- Il12a (interleukin 12A)
- Il12b (interleukin 12B)
- Itga5 (integrin subunit alpha 5)
- Itgb1 (integrin subunit beta 1)
- Itgb3 (integrin subunit beta 3)
- Jcad (junctional cadherin 5 associated)
- Mir16-2 (microRNA 16-2)
- Mir199a2 (microRNA 199a-2)
- Mir21 (microRNA 21)
- Mir322 (microRNA 322)
- Mir322-2 (microRNA mir-322-2)
- Mir342 (microRNA 342)
- Nr2f2 (nuclear receptor subfamily 2, group F, member 2)
- Pik3cb (phosphatidylinositol-4,5-bisphosphate 3-kinase, catalytic subunit beta)
- Prox1 (prospero homeobox 1)
- Robo1 (roundabout guidance receptor 1)
- Sema6a (semaphorin 6A)
- Smoc2 (SPARC related modular calcium binding 2)
- Spry2 (sprouty RTK signaling antagonist 2)
- Vegfa (vascular endothelial growth factor A)
- Vtn (vitronectin)
